ANGPTL3 (Homo sapiens): relations recorded in MSigDB transcription factor motif sets

ANGPTL3 has its expression controlled by HNF1A.